RNF180
Homo sapiens, miEAA, NPInter mature

microRNAs (10):
hsa-miR-4307, hsa-miR-183-3p, hsa-miR-561-3p, hsa-miR-489-3p, hsa-miR-3140-3p, hsa-miR-33a-3p, hsa-miR-1227-3p, hsa-miR-96-3p, hsa-miR-4280, hsa-miR-488-3p
